# SPASTIC TETRAPLEGIA AND AXIAL HYPOTONIA, PROGRESSIVE

Organism: Homo sapiens
Source: Rat Genome Database disease ontology annotations
Evidence codes: IAGP association of genotype and phenotype

An autosomal recessive neurologic disorder characterized by onset of severe and progressive motor dysfunction in the first year of life. Affected individuals have severe axial hypotonia combined with spastic tetraplegia, hyperekplexia, hypertonia, and myokymia, reflecting upper motor neuron involvement.

Genes annotated directly (1):
- SOD1 (superoxide dismutase 1): IAGP from ClinVar; IAGP from OMIM; IAGP from ClinVar PMID:15050437; 4 more

Identifier: DOID:9000578
Synonyms: progressive spastic tetraplegia and axial hypotonia; SOD1 DEFICIENCY, AUTOSOMAL RECESSIVE; STAHP
Parent terms: is a hereditary spastic paraplegia; is a Muscle Hypotonia
